Disease: Metabolic Bone Diseases
Species: Homo sapiens
Database: Rat Genome Database disease ontology annotations
Description: Diseases that affect the METABOLIC PROCESSES of BONE TISSUE.
Identifier: DOID:9002278
Synonyms: Metabolic Bone Disease; osteopenia; osteopenias
Parent terms: is a disease of metabolism; is a bone disease
Child terms with annotated genes: Revesz syndrome (1); congenital disorder of glycosylation type IIa (1); progressive osseous heteroplasia (6); rickets (30); osteoporosis (167); glycoproteinosis (9); pseudohypoparathyroidism (6); ONYCHODYSTROPHY, OSTEODYSTROPHY, IMPAIRED INTELLECTUAL DEVELOPMENT, AND SEIZURES SYNDROME (1)
Evidence codes: EXP inferred from experiment; IAGP association of genotype and phenotype; IDA direct assay; ISO sequence orthology

Genes annotated directly (64):
- SLC25A46 (solute carrier family 25 member 46): IAGP from ClinVar PMID:25741868
- ATP7A (ATPase copper transporting alpha): IAGP from ClinVar PMID:18414213
- FBN2 (fibrillin 2): IAGP from ClinVar PMID:17576681; IAGP from ClinVar PMID:25741868; IAGP from ClinVar PMID:28492532
- IGF1 (insulin like growth factor 1): EXP from CTD PMID:11014614 | treatment, IDA PMID:8619365; ISO PMID:21567076
- VDR (vitamin D receptor): IAGP from ClinVar PMID:11564167
- ADGRV1 (adhesion G protein-coupled receptor V1): IAGP from ClinVar PMID:25741868
- UGP2 (UDP-glucose pyrophosphorylase 2): IAGP from ClinVar PMID:25741868
- DKK1 (dickkopf Wnt signaling pathway inhibitor 1): ISO PMID:21567076; ISO PMID:21773994
- CYP2R1 (cytochrome P450 family 2 subfamily R member 1): EXP from CTD PMID:24381012
- GALNS (galactosamine (N-acetyl)-6-sulfatase): IAGP from ClinVar PMID:15235041
- DHCR7 (7-dehydrocholesterol reductase): EXP from CTD PMID:24381012
- POLD1 (DNA polymerase delta 1, catalytic subunit): IAGP from ClinVar PMID:25741868
- ANKRD11 (ankyrin repeat domain 11): EXP from CTD PMID:17986521
- PYCR1 (pyrroline-5-carboxylate reductase 1): IAGP from ClinVar PMID:19648921
- DLG4 (discs large MAGUK scaffold protein 4): IAGP from ClinVar PMID:25741868
- COL4A1 (collagen type IV alpha 1 chain): IAGP from ClinVar PMID:25741868
- IGFBP3 (insulin like growth factor binding protein 3): treatment, IDA PMID:8619365
- SLC4A1 (solute carrier family 4 member 1 (Diego blood group)): IAGP from ClinVar PMID:11934690; IAGP from ClinVar PMID:25741868
- PURA (purine rich element binding protein A): IAGP from ClinVar PMID:25741868
- SLC20A2 (solute carrier family 20 member 2): IAGP from ClinVar PMID:16199547; IAGP from ClinVar PMID:25741868
- PEX6 (peroxisomal biogenesis factor 6): IAGP from ClinVar PMID:15542397
- ACVRL1 (activin A receptor like type 1): IAGP from ClinVar PMID:12700602
- DDC (dopa decarboxylase): IAGP from ClinVar PMID:25001633
- GNAS (GNAS complex locus): IAGP PMID:2122458
- COL1A1 (collagen type I alpha 1 chain): IAGP from ClinVar PMID:16199547; IAGP from ClinVar PMID:17078022; IAGP from ClinVar PMID:21488280; 1 more
- IKBKG (inhibitor of nuclear factor kappa B kinase regulatory subunit gamma): IAGP from ClinVar PMID:25741868
- COL1A2 (collagen type I alpha 2 chain): IAGP from ClinVar PMID:17078022; IAGP from ClinVar PMID:25741868
- SPOP (speckle type BTB/POZ protein): IAGP from ClinVar PMID:25741868
- NBAS (NBAS subunit of NRZ tethering complex): IAGP from ClinVar PMID:25741868
- SURF1 (SURF1 cytochrome c oxidase assembly factor): IAGP from ClinVar PMID:28492532
- NSD1 (nuclear receptor binding SET domain protein 1): IAGP from ClinVar PMID:12464997
- IGF1R (insulin like growth factor 1 receptor): treatment, ISO PMID:21567076
- LRP2 (LDL receptor related protein 2): EXP from CTD PMID:10052453
- MMP2 (matrix metallopeptidase 2): EXP from CTD PMID:17440987
- GC (GC vitamin D binding protein): EXP from CTD PMID:24381012
- SLC20A1 (solute carrier family 20 member 1): EXP from CTD PMID:26773408
- DNAH1 (dynein axonemal heavy chain 1): IAGP from ClinVar PMID:25741868
- LRP5 (LDL receptor related protein 5): treatment, ISO PMID:26554834
- CTC1 (CST telomere replication complex component 1): EXP from CTD PMID:22267198
- PLS3 (plastin 3): IAGP from ClinVar PMID:25741868
- CFTR (CF transmembrane conductance regulator): IAGP from ClinVar PMID:11168024; ISO PMID:20570219
- TRPM4 (transient receptor potential cation channel subfamily M member 4): IAGP from ClinVar PMID:21887725
- CACNA1A (calcium voltage-gated channel subunit alpha1 A): IAGP from ClinVar PMID:11439943
- ALPL (alkaline phosphatase, biomineralization associated): EXP from CTD PMID:26773408; IAGP from ClinVar PMID:25741868
- YPEL3 (yippee like 3): IAGP from ClinVar PMID:25741868
- ENG (endoglin): IAGP from ClinVar PMID:17576681
- ANTXR2 (ANTXR cell adhesion molecule 2): IAGP from ClinVar PMID:12973667
- CYP27B1 (cytochrome P450 family 27 subfamily B member 1): IAGP from ClinVar PMID:25741868
- NF1 (neurofibromin 1): IAGP from ClinVar PMID:11292340
- CEBPA (CCAAT enhancer binding protein alpha): ISO PMID:21982926
- MAP2K1 (mitogen-activated protein kinase kinase 1): IAGP from ClinVar PMID:25741868
- ESR1 (estrogen receptor 1): EXP from CTD PMID:18505767
- SLC35A2 (solute carrier family 35 member A2): IAGP from ClinVar PMID:25741868
- GRIN1 (glutamate ionotropic receptor NMDA type subunit 1): IAGP from ClinVar PMID:25741868
- SERPINF1 (serpin family F member 1): IAGP from ClinVar PMID:21353196
- PHOSPHO1 (phosphoethanolamine/phosphocholine phosphatase 1): EXP from CTD PMID:26773408
- MAGEL2 (MAGE family member L2): IAGP from ClinVar PMID:25473036
- PUS7 (pseudouridine synthase 7): IAGP from ClinVar PMID:25741868
- SLC12A2 (solute carrier family 12 member 2): IAGP from ClinVar PMID:25741868
- CYP27A1 (cytochrome P450 family 27 subfamily A member 1): EXP from CTD PMID:24381012
- KCNMA1 (potassium calcium-activated channel subfamily M alpha 1): EXP from CTD PMID:21695131
- AFG3L2 (AFG3 like matrix AAA peptidase subunit 2): IAGP from ClinVar PMID:20725928
- IL7 (interleukin 7): ISO PMID:18992278
- PTPN11 (protein tyrosine phosphatase non-receptor type 11): IAGP from ClinVar PMID:11704759

Genes annotated directly: IAGP from ClinVar (4):
ACAN ATP1A3 OTUD4 SMARCE1

Further genes annotated to more specific terms (188):
ABCB11, ABCC8, ABL1, ACE, ACP5, ACTG1, ADCY5, AGER, ANXA2, AR, ARVCF, ARX, ASXL3, ATIC, ATM, ATP4B, ATP6V0A4, BAX, BCL2, BGLAP, BMP15, BMP2, BMP4, CA2, CALCR,
CAP1, CASR, CAT, CCN6, CCT2, CDC42, CHD5, CIITA, CLCN5, CLEC11A, COPB2, CTNNB1, CTNS, CTSK, CXCR4, CYP17A1, CYP19A1, CYP24A1, CYP3A4, DAAM2, DMP1, DSPP, ENO1, ENPP1, ERCC1,
ERCC6, ESR2, ESRRA, FAH, FAM20C, FBN1, FDPS, FGA, FGB, FGF23, FOXG1, GAPDH, GATM, GH1, GHR, GHSR, GNAS-AS1, GNPTAB, GNPTG, GOLM1, GORAB, GPC6, GPD2, GPX1, GSN,
GSR, GSTP1, HFE, HIF1A, ID4, IDH2, IFIH1, IFNGR1, IGF2, IL1A, IL1B, IL1RN, IL32, IL6, IL6R, IRAK3, IRS1, IRS2, KIF22, KIF5B, KL, LEP, LEPR, LIG4, LTF,
LY6S, MAPK14, MCM8, MCM9, MCOLN1, MEPE, METTL3, MGAT2, MGLL, MICA, MIR152, MIR2861, MMP14, MMP9, MTNR1A, MYC, MYO1E, MYO5B, NEU1, NFATC1, NHERF1, NOG, NRIP1, OCRL, OFD1,
OXCT1, P4HB, PARK7, PCNA, PDLIM4, PGLS, PHEX, PIGF, PKD1, PKM, PLEK, PNP, POMC, PRDX3, PSMA2, PSMA5, PTGER4, PTH, PTH1R, PTHLH, PTK2B, RAB7B, REN, RIGI, RSU1,
RUNX2, RYR1, SATB2, SCN2A, SCN9A, SIRT1, SLC34A1, SLC34A3, SLC5A2, SLC6A14, SNHG22, SOD2, SORBS1, SPARC, SPP1, SRC, SRD5A3, STX16, STX3, TERC, TGFB1, TINF2, TLN1, TNF, TNFRSF11A,
TNFRSF11B, TNFRSF1B, TNFSF11, TPI1, TPM4, TUBA1B, TUBA1C, U2AF1, VCL, WDR1, WDR72, WNT1, ZDHHC13
